GO term: deaminase activity
Species: Rattus norvegicus
Database: Gene Ontology annotations
Description: Catalysis of the removal of an amino group from a substrate, producing a substituted or nonsubstituted ammonia (NH4+/NH2R).
Identifier: GO:0019239
Parent terms: is a hydrolase activity, acting on carbon-nitrogen (but not peptide) bonds
Child terms with annotated genes: double-stranded RNA adenosine deaminase activity (5); adenosine deaminase activity (9); cytidine deaminase activity (6); dCMP deaminase activity (2); glucosamine-6-phosphate deaminase activity (2); dCTP deaminase activity (1); guanine deaminase activity (1); 2'-deoxyadenosine deaminase activity (1); adenosine-phosphate deaminase activity (3); N6-methyl-AMP deaminase activity (1); 2-iminobutanoate/2-iminopropanoate deaminase activity (1)
Aspect: molecular function
Evidence codes: IBA biological aspect of ancestor; IEA electronic annotation; ISO sequence orthology

Genes annotated directly (5):
- Ada (adenosine deaminase): enables, IEA; ISO
- Ampd1 (adenosine monophosphate deaminase 1): enables, IEA
- Ampd2 (adenosine monophosphate deaminase 2): enables, IEA
- Ampd3 (adenosine monophosphate deaminase 3): enables, IEA
- Rida (reactive intermediate imine deaminase A): enables, IBA

Further genes annotated to more specific terms (20):
- Adad1 (adenosine deaminase domain containing 1)
- Adad2 (adenosine deaminase domain containing 2)
- Adar (adenosine deaminase, RNA-specific)
- Adarb1 (adenosine deaminase, RNA-specific, B1)
- Adarb2 (adenosine deaminase RNA specific B2)
- Adat1 (adenosine deaminase, tRNA-specific 1)
- Adat2 (adenosine deaminase, tRNA-specific 2)
- Aicda (activation-induced cytidine deaminase)
- Apobec1 (apolipoprotein B mRNA editing enzyme catalytic subunit 1)
- Apobec2 (apolipoprotein B mRNA editing enzyme catalytic subunit 2)
- Apobec3 (apolipoprotein B mRNA editing enzyme catalytic subunit 3)
- Cda (cytidine deaminase)
- Cdadc1 (cytidine and dCMP deaminase domain containing 1)
- Dctd (dCMP deaminase)
- Gda (guanine deaminase)
- Gnpda1 (glucosamine-6-phosphate deaminase 1)
- Gnpda2 (glucosamine-6-phosphate deaminase 2)
- Lacc1 (laccase domain containing 1)
- Mapda (N6-Methyl-AMP deaminase)
- Zbp1 (Z-DNA binding protein 1)
